Organism: Danio rerio
Source: Gene Ontology annotations
Aspect: biological process
Evidence codes: IBA biological aspect of ancestor; IEA electronic annotation; ISS sequence or structural similarity

Genes annotated directly (4):
- hip1rb (huntingtin interacting protein 1 related b): involved in, IBA
- fcho2 (FCH and mu domain containing endocytic adaptor 2): involved in, ISS; IBA
- fcho1 (FCH and mu domain containing endocytic adaptor 1): involved in, ISS; IBA
- hip1 (huntingtin interacting protein 1): involved in, IBA

Genes annotated directly: involved in, IEA (6):
- caly (calcyon neuron specific vesicular protein)
- picalma
- picalmb
- si:ch211-200p22.4 (si:ch211-200p22.4)
- snap91a (synaptosome associated protein 91a)
- wu:fj42b12 (wu:fj42b12)

GO term: clathrin coat assembly
The process that results in the assembly of clathrin triskelia into the ordered structure known as a clathrin cage.
Identifier: GO:0048268
Synonyms: clathrin cage assembly
Parent terms: is a protein-containing complex assembly
